# PMC9263421-mmc2.xlsx-Table S4 P1 MN up-Unnamed 2

Organism: Homo sapiens
Source: Enrichr library Rummagene signatures
Set type: gene sets mined from supplementary tables of open-access papers
Resource: https://rummagene.com/

Labelled up (21):
TFF2, F2, REG4, MAPK11, LGALS3, HAMP, RBP4, PSMA2, HRG, CCL8, CCL13, MED1, SPOCK2, CST3, IL17RC, IL33R, CCL11, MAP2K4, TFPI, PDCD1LG2, ANG

Study: PMC9263421
